# decreased circulating tyrosine level

Organism: Mus musculus
Source: Mouse Genome Informatics, Mammalian Phenotype annotations of single-gene genotypes

reduction in the amount per unit of blood of tyrosine

Genes whose perturbation gives this phenotype (4):
- Qtrt1 (queuine tRNA-ribosyltransferase catalytic subunit 1): Qtrt1<Gt(S12-11A1)Sor>/Qtrt1<Gt(S12-11A1)Sor> PMID:21487017; Qtrt1<Gt(S12-11A1)Sor>/Qtrt1<+> PMID:21487017
- Slc38a3 (solute carrier family 38, member 3): Slc38a3<m1Ingm>/Slc38a3<m1Ingm> PMID:26490457
- Pah (phenylalanine hydroxylase): Pah<em1Skym>/Pah<em1Skym> PMID:33790381
- Hpd (4-hydroxyphenylpyruvic acid dioxygenase): Hpd<hty>/Hpd<hty> PMID:2014797

Identifier: MP:0013724
Synonyms: reduced circulating tyrosine level
Parent terms: is a abnormal circulating tyrosine level; is a decreased circulating amino acid level
